Organism: Mus musculus
Source: miEAA, GO Annotations indirect mature

microRNAs (3):
- mmu-miR-149-5p
- mmu-miR-181a-5p
- mmu-miR-340-5p

microRNA set: regulation of receptor localization to synapse (GO:1902683)
